myoblast fusion involved in skeletal muscle regeneration
Macaca mulatta, Gene Ontology annotations

A process in which non-proliferating myoblasts, after migrating to the site of injury, fuse into existing damaged fibers or fuse to myotubes to form new fibers, as part of the process of skeletal muscle regeneration. A myoblast is a mononucleate cell type that, by fusion with other myoblasts, gives rise to the myotubes that eventually develop into skeletal muscle fibers.

Identifier: GO:0014905
Parent terms: is a myoblast fusion; part of myotube differentiation involved in skeletal muscle regeneration
Aspect: biological process
Evidence codes: IEA electronic annotation

Genes annotated directly (3):
- PTGFRN (prostaglandin F2 receptor inhibitor): involved in, IEA
- CD9 (CD9 molecule): involved in, IEA
- CD81 (CD81 molecule): involved in, IEA
